# aldehyde metabolic process

Organism: Candidozyma auris
Source: Gene Ontology annotations
Aspect: biological process
Evidence codes: IEA electronic annotation

The chemical reactions and pathways involving aldehydes, any organic compound with the formula R-CH=O, as carried out by individual cells.

Genes annotated directly (1):
- B9J08_001968: acts upstream of or within, IEA

Further genes annotated to more specific terms (12):
B9J08_000058, CJI97_000188, B9J08_000186, CJI97_000064, B9J08_005378, CJI97_005461, B9J08_000057, CJI97_002993, B9J08_004496, B9J08_001827, CJI97_000562, CJI97_002488

Identifier: GO:0006081
Synonyms: aldehyde metabolism; alkanal metabolic process; alkanal metabolism
Parent terms: is a metabolic process
Child terms with annotated genes: glyceraldehyde-3-phosphate metabolic process (2); pyridoxal metabolic process (1); pyridoxal 5'-phosphate metabolic process (7); aldehyde biosynthetic process (8); aldehyde catabolic process (1); formaldehyde metabolic process (1); glyoxylate metabolic process (1)
